Compound: PD091625
Species: Homo sapiens
Database: Probes & Drugs

Targets (5):
- HTR1A (5-hydroxytryptamine receptor 1A): biochemical pActivity 7.42
- DRD4 (dopamine receptor D4): biochemical pActivity 7.72
- DRD2 (dopamine receptor D2): biochemical pActivity 8.64
- HTR2A (5-hydroxytryptamine receptor 2A): biochemical pActivity 7.91
- HRH1 (histamine receptor H1): biochemical pActivity 6.2
